Organism: Mus musculus
Source: Rat Genome Database disease ontology annotations
Evidence codes: IMP mutant phenotype; ISO sequence orthology

Genes annotated directly (32):
- Aldh7a1 (aldehyde dehydrogenase family 7, member A1): ISO from ClinVar PMID:25741868
- Alox12b (arachidonate 12-lipoxygenase, 12R type): ISO from CTD PMID:30258081
- Alox5 (arachidonate 5-lipoxygenase): ISO from CTD PMID:30258081
- Bcl10 (B cell leukemia/lymphoma 10): ISO from CTD; ISO from OMIM; ISO from ClinVar PMID:25365219
- Birc2 (baculoviral IAP repeat-containing 2): exacerbates, ISO PMID:31964418
- Birc3 (baculoviral IAP repeat-containing 3): exacerbates, ISO PMID:31964418
- Birc5 (baculoviral IAP repeat-containing 5): exacerbates, ISO PMID:31964418
- Birc6 (baculoviral IAP repeat-containing 6): ISO from ClinVar | disease progression, ISO PMID:31964418
- Cp (ceruloplasmin): ISO from ClinVar PMID:25741868
- Dazl (deleted in azoospermia-like): ISO from CTD PMID:23666240
- Dmd (dystrophin, muscular dystrophy): ISO from ClinVar PMID:23757202
- Eif2s2 (eukaryotic translation initiation factor 2 subunit 2 beta): IMP PMID:19168544
- Fgfr3 (fibroblast growth factor receptor 3): ISO from CTD; ISO from OMIM; ISO from ClinVar PMID:10
- Fyb1 (FYN binding protein 1): ISO from ClinVar PMID:25741868
- Hpgds (hematopoietic prostaglandin D synthase): ISO from CTD PMID:23666239
- Ift81 (intraflagellar transport 81): ISO from ClinVar PMID:25741868
- Itgb4 (integrin beta 4): ISO from ClinVar PMID:25741868
- Kit (Kit proto-oncogene receptor tyrosine kinase): ISO from CTD; ISO from OMIM; ISO from ClinVar PMID:15790786
- Lama1 (laminin, alpha 1): ISO from ClinVar PMID:25741868
- Mad1l1 (MAD1 mitotic arrest deficient 1-like 1): ISO from CTD PMID:23666239
- Mfn2 (mitofusin 2): ISO from ClinVar PMID:25741868
- Mmp2 (matrix metallopeptidase 2): ISO from CTD PMID:22321834
- Naip2 (NLR family, apoptosis inhibitory protein 2): exacerbates, ISO PMID:31964418
- Pitx1 (paired-like homeodomain transcription factor 1): ISO from CTD PMID:23666240
- Prdm14 (PR domain containing 14): ISO from CTD PMID:23666240
- Rfwd3 (ring finger and WD repeat domain 3): ISO from CTD PMID:23666239
- Sall4 (spalt like transcription factor 4): ISO PMID:19390421
- Slc39a7 (solute carrier family 39 (zinc transporter), member 7): ISO from ClinVar PMID:25741868
- Stk11 (serine/threonine kinase 11): ISO from CTD; ISO from OMIM; ISO from ClinVar PMID:19340305
- Tenm3 (teneurin transmembrane protein 3): ISO from ClinVar PMID:25741868
- Usp9x (ubiquitin specific peptidase 9, X chromosome): ISO from ClinVar PMID:25741868
- Vangl1 (VANGL planar cell polarity 1): ISO from ClinVar PMID:25741868

Genes annotated directly: ISO from ClinVar (148):
1700034J05Rik, Abcc5, Ace, Akt2, Apbb2, Arid5b, Arl5c, Arpc1a, Atg4b, Atp11c, Atp2a1, Auts2, B3galt5, C1s1, Cacybp, Camsap3, Cchcr1, Cct2, Cd109, Cdc123, Chaf1a, Chd1, Ciao1, CK137956, Cul2,
Dcun1d1, Ddb1, Ddx47, Ddx54, Ddx6, Dennd3, Dgkz, Dis3l, Dnaja1, Dnm2, Dpy19l2, Dus3l, Eif4b, Eif6, Elp5, Engase, Ergic2, Ero1b, Exosc10, Fancm, Fcgr4, Fcgrt, Fgd4, Fggy, Fn1,
Fubp1, Gabrr1, Gcnt1, Grip2, Gsto1, Hacl1, Haus6, Heatr3, Hgf, Hsp90ab1, Icosl, Ik, Il17rb, Il2rb, Irak1, Itgae, Kdm3b, Kdm5b, Klhdc4, Klhl1, Lonp1, Lrch4, Macf1, Marf1, Mdc1,
Med23, Mertk, Mia2, Mif4gd, Mindy3, Mlkl, Muc17, Myo3a, Myom3, Ncapd2, Neb, Nipbl, Nptxr, Ntng1, Nup62cl, Obscn, Osgin2, Otop1, Otub1, Parp6, Pde2a, Pgam5, Pkmyt1, Pola1, Pou5f1,
Ppp1r10, Prkd3, Prodh, Ptcd3, Ptpn11, R3hcc1l, Rad51ap1, Recql4, Rgs4, Rnf19b, Rps23, Rptor, Sat1, Scn7a, Selenoi, Slc16a9, Slc35b4, Slc35e1, Slc9a6, Smarcad1, Snrpa1, Spam1, Stau2, Sycp1, Tbc1d15,
Tcf19, Tdg, Tead2, Tectb, Thoc5, Tox4, Tpgs2, Trdmt1, Trip12, Trmu, Troap, Tusc3, Uba3, Usp34, Vars2, Vhl, Vps72, Zar1l, Zc3h7a, Zfp384, Zpbp, Zwilch, Zyg11a

Disease: Testicular Germ Cell Tumor
Identifier: DOID:9003654
Synonyms: germ cell tumor of testis; TGCT
Parent terms: is a Germ Cell and Embryonal Neoplasms; is a Testicular Neoplasms
